# karyomegalic interstitial nephritis

Organism: Xenopus laevis
Source: Alliance of Genome Resources disease annotations
Evidence codes: IEA electronic annotation

An interstitial nephritis characterized by nephritis, interstitial fibrosis, and enlarged and atypical tubular epithelial cell nuclei that has material basis in homozygous or compound heterozygous mutation in the FAN1 gene on chromosome 15q13.3.

Associated genes (1):
- fan1.L (FANCD2/FANCI-associated nuclease 1 L homeolog): implicated via orthology, IEA based on FAN1 (Hsa)

Identifier: DOID:0060911
Synonyms: FAN1-RELATED CONDITION; KIN; KMIN
Parent terms: is a autosomal recessive disease; is a interstitial nephritis
